Organism: Caenorhabditis elegans
Source: Gene Ontology annotations
Aspect: cellular component
Evidence codes: IBA biological aspect of ancestor; IEA electronic annotation

Genes annotated directly (3):
- ech-1.1 (Trifunctional enzyme subunit alpha, mitochondrial): part of, IEA; IBA
- ech-1.2 (Trifunctional enzyme subunit alpha, mitochondrial): part of, IEA; IBA
- hadb-1 (putative 3-ketoacyl-CoA thiolase): part of, IBA

GO term: mitochondrial fatty acid beta-oxidation multienzyme complex
A multienzyme complex possessing three activities in two subunits (alpha and beta) that catalyzes three steps of the fatty acid beta-oxidation cycle within the mitochondrial matrix. The alpha subunit comprises the enoyl-CoA hydratase (ECH) and 3-hydroxyacyl-CoA dehydrogenase (HACD) activities, and the beta subunit contains the acetyl-CoA C-acyltransferase (KACT)/thiolase activity.
Identifier: GO:0016507
Parent terms: is a fatty acid beta-oxidation multienzyme complex; is a mitochondrial protein-containing complex; part of mitochondrial matrix
